# cysteine-type deubiquitinase activity

Organism: Caenorhabditis elegans
Source: Gene Ontology annotations
Aspect: molecular function
Evidence codes: EXP inferred from experiment; IBA biological aspect of ancestor; IDA direct assay; IEA electronic annotation; IMP mutant phenotype; ISS sequence or structural similarity

An thiol-dependent isopeptidase activity that cleaves ubiquitin from a target protein to which it is conjugated.

Genes annotated directly (9):
- atx-3 (Ataxin-3 homolog): enables, IDA PMID:17234717; EXP PMID:21317884; IEA; IBA
- cyk-3 (Ubiquitin carboxyl-terminal hydrolase cyk-3): enables, EXP PMID:11683918; IDA PMID:12006614; IEA; IBA
- math-33 (Ubiquitin carboxyl-terminal hydrolase 7): enables, IDA (has input daf-16) PMID:26154057; IEA; ISS; IBA
- otub-1 (Ubiquitin thioesterase otubain-like): enables, IDA PMID:19211026; IEA; ISS; IBA
- otub-3 (OTU domain-containing protein): enables, IBA
- T05H10.1 (Ubiquitin carboxyl-terminal hydrolase 47): enables, IEA; IBA; ISS PMID:23209443
- ubh-4 (Ubiquitin carboxyl-terminal hydrolase ubh-4): enables, IMP PMID:23770237; IEA; IBA
- usp-46 (Ubiquitin carboxyl-terminal hydrolase 46): enables, IDA (has input glr-1) PMID:21273419; IDA (has input glr-1; occurs in ventral nerve cord; causally upstream of positive regulation of gene expression) PMID:24356955; IEA; IBA
- usp-48 (Ubiquitin carboxyl-terminal hydrolase usp-48): enables, IEA; ISS; IBA

Genes annotated directly: enables, IEA; IBA (23):
- C04E6.5 (ubiquitinyl hydrolase 1)
- C34F6.9 (USP domain-containing protein)
- cyld-1 (ubiquitinyl hydrolase 1)
- duo-1 (ubiquitinyl hydrolase 1)
- duo-3 (OTU domain-containing protein;ubiquitinyl hydrolase 1)
- F07A11.4 (Ubiquitin carboxyl-terminal hydrolase;ubiquitinyl hydrolase 1)
- F35B3.3 (USP domain-containing protein)
- F59E12.6 (ubiquitinyl hydrolase 1)
- josd-1 (ubiquitinyl hydrolase 1)
- otub-2 (ubiquitinyl hydrolase 1)
- otub-4 (ubiquitinyl hydrolase 1)
- T22F3.2 (USP domain-containing protein;Ubiquitin carboxyl-terminal hydrolase 36)
- T24B8.7 (UBA domain-containing protein)
- ubh-1 (Ubiquitin carboxyl-terminal hydrolase)
- ubh-2 (Ubiquitin carboxyl-terminal hydrolase)
- ubh-3 (Ubiquitin carboxyl-terminal hydrolase)
- usp-14 (Ubiquitin carboxyl-terminal hydrolase 14)
- usp-3 (Ubiquitin carboxyl-terminal hydrolase)
- usp-33 (Ubiquitin carboxyl-terminal hydrolase)
- usp-4 (Ubiquitin carboxyl-terminal hydrolase)
- usp-5 (Ubiquitin carboxyl-terminal hydrolase)
- usp-50 (ubiquitinyl hydrolase 1)
- usp28 (USP domain-containing protein;putative ubiquitin carboxyl-terminal hydrolase K02C4.3)

Genes annotated directly: enables, IEA (4):
H12I13.1, Y67D2.2, Y55F3AM.9, usp-39

Identifier: GO:0004843
Synonyms: thiol-dependent deubiquitinase; thiol-dependent ubiquitin-specific protease activity; thiol-dependent ubiquitinyl hydrolase activity
Parent terms: is a cysteine-type peptidase activity; is a deubiquitinase activity
